# autosomal dominant neurodevelopmental disorder with or without hyperkinetic movements and seizures

Organism: Danio rerio
Source: Alliance of Genome Resources disease annotations
Evidence codes: IEA electronic annotation

An autosomal dominant intellectual developmental disorder characterized by profound developmental delay, severe intellectual disability with absent speech, muscular hypotonia, and a hyperkinetic movement disorder that has material basis in an autosomal dominant mutation of the GRIN1 gene on chromosome 9q34.3.

Associated genes (2):
- grin1a (glutamate ionotropic receptor NMDA type subunit 1a): implicated via orthology, IEA based on GRIN1 (Hsa)
- grin1b (glutamate ionotropic receptor NMDA type subunit 1b): implicated via orthology, IEA based on GRIN1 (Hsa)

Identifier: DOID:0070038
Synonyms: autosomal dominant intellectual developmental disorder 8; autosomal dominant mental retardation 8; autosomal dominant non-syndromic intellectual disability 8; GRIN1-related disorder; MRD8; NDHMSD
Parent terms: is a autosomal dominant intellectual developmental disorder
